# Breast_Dairkee04_681genes

Organism: Homo sapiens
Source: GeneSigDB
Tissue: Breast
Study organism: Human
Platform: Custom cDNA Array
Source paper: PMID 15260889, SuppTable21

SuppTable 2. Table S2: SAM identification of 681 differentially expressed genes in group 1 comprised of immortal cell lines  and group 2 comprised of tumor tissue and primary tumor cultures 

Genes (523):
AC034243.1, AC087632.1, ACAT2, ACD, ACLY, ACOT8, ACP1, ACTA2, ACTL6A, ADA, ADAM12, ADAMTS1, ADD1, ADGRG6, ADI1, ADK, ADRM1, AHCY, AIP, AK4, AKAP12, AKR1B1, AKT3, ALG3, ALKBH1,
AMPD3, ANKH, ANKRD1, ANKRD10, ANLN, ANP32E, APBB1, APOB, APRT, ARG2, ARID5B, ARL4A, ARMCX1, ARPC1B, ATAD2, ATP5F1B, ATP6V1B1, ATRX, AURKA, AURKB, BARD1, BCL11A, BCL2L13, BCL7B, BIRC5,
BRCA1, BUB1B, C8orf33, CALHM2, CASC3, CAVIN3, CCN2, CCNA2, CCNB2, CCNF, CCNI, CCT6A3P, CCT6B, CD47, CD59, CDC123, CDC25B, CDC6, CDCA3, CDCA4, CDCA5, CDCA7, CDCA8, CDH11, CDK1,
CDK2, CDK4, CDKN1A, CEACAM1, CENPA, CENPF, CEP55, CEP57, CHAF1A, CHAF1B, CHCHD2, CHEK1, CHTF18, CIT, CIZ1, CKAP2, CKB, CKMT1B, CKS1B, CKS2, CLDN1, CLDN11, COASY, COL4A2, COL6A1,
COL6A2, COQ6, CORO1C, COX20, CPNE1, CPS1, CREG1, CS, CSNK2B, CSTF1, CTNNAL1, CTNNBL1, CTNND2, CTSB, CXCL6, CYC1, CYGB, CYP2A6, CYP3A5, DANCR, DAPK1, DDX10, DDX28, DEK, DEPDC1,
DEPP1, DFFA, DHCR7, DHFR, DHTKD1, DIAPH3, DIO2, DLAT, DLGAP5, DLK1, DNAH11, DNPH1, DOCK11, DONSON, DPM2, DTYMK, DUT, DYNC2I2, E2F1, E2F4, EBP, ECE2, EDC4, EEF1E1, EIF4A3,
ELOA, EMC8, EMD, EPB41L4B, ERCC2, ERG28, ERH, ETF1, ETFA, ETFB, ETV4, EVI5, EXOSC9, EZH2, F2, F2R, FANCD2, FANCL, FARP1, FEN1, FLAD1, FLOT2, FN1, FOS, FOXK2,
FOXM1, FOXP1, FUBP1, GALK2, GCHFR, GLCE, GMNN, GMPS, GPC3, GPN1, GPNMB, GPSM2, GPX3, GRINA, GSS, GSTM3, GTF3C4, H1-0, H2AC25, H2AX, H2AZ1, H2AZ2, H2BC11, H2BC13, H2BC21,
H2BC8, HAT1, HDGF, HIBADH, HLA-A, HLA-DOA, HLA-DQB1, HLF, HMGB1, HMGB2, HMGN2, HS6ST2, HSPD1, HSPG2, IDH3A, IDH3B, IFRD2, IGFBP7, IL11RA, INSR, IRS1, JAG1, JMY, JPT1, JUNB,
KCNAB1, KIF13B, KIF23, KIF2C, KIFC1, KLHDC7A, KPNA2, KRT15, KRT5, KRT6B, LACTB2, LAGE3, LAP3, LBH, LBR, LDLR, LIG4, LIPE, LMNB2, LMTK2, LOXL1, LPL, LRP1, LRP11, LSM2,
LTBP2, LYAR, MACF1, MAD2L1, MAF1, MAFB, MAGEF1, MAL, MANBAL, MAPK13, MAPRE1, MBL2, MCAM, MCCC1, MCCC2, MCM3, MCM4, MCM5, MCM7, MCM8, MDH2, MED16, MELK, MGP, MLST8,
MMAB, MMP2, MMP7, MOV10, MPHOSPH6, MPL, MRE11, MRGBP, MROH1, MRPL1, MRPL11, MRPL16, MRPL37, MRPL38, MRPL39, MRPL41, MRPL48, MRPS17, MRPS2, MRPS24, MRPS35, MTHFD2, MUM1, MVD, MVK,
MYBL2, MYC, MYLK, MZT1, NCAPD3, NCAPG2, NDE1, NDUFA10, NDUFB5, NDUFB9, NDUFV1, NEK2, NFIA, NIPSNAP2, NPAS2, NR3C1, NRDC, NRP2, NRXN2, NSD2, NSUN3, NTHL1, NUDT3, NUDT5, NUP153,
NUP155, NUSAP1, NUTF2, ODF2, OGA, ORC6, OSER1, PA2G4, PAICS, PAK2, PARVA, PAXX, PBK, PBX2, PBX3, PCBP1, PCDH1, PCNA, PDK4, PEX12, PEX13, PEX6, PGAM5, PHC3, PHF2,
PHKG1, PHKG2, PIGR, PIK3CD, PIK3IP1, PIP5K1B, PIPSL, PKMYT1, PLEKHA5, PLK1, PLK4, PLS1, PMP22, PMPCA, POFUT1, POLD1, POLD2, POLE3, POLR2J2, PPIH, PPP6C, PRDX2, PROS1, PROSER1, PSMA2,
PSMA4, PSMC4, PSMD5, PSPH, PSRC1, PTPN21, PTTG1, PWP1, PXMP2, RAB30, RAB35, RABL6, RAD21, RAD23B, RAD51, RAE1, RALY, RAPH1, RBMX, RBP4, RFC3, RFC4, RMI2, RNASE1, RNF114,
RNF135, RPA3, RPL35, RPS5, RRM1, RRM2, RRP1, RTN4, RUFY3, RUMY2, RUNX1, RUVBL1, RXRA, S1PR1, SAC3D1, SBSPON, SCD, SCGB2A2, SDHA, SEMA3G, SEPHS1, SEPHS2, SERPINA1, SERPINA3, SERPING1,
SET, SF1, SFTPC, SFXN1, SHMT1, SHMT2, SLC1A5, SLC22A3, SLC25A1, SLC25A10, SLC25A11, SLC25A25, SLC29A2, SLC5A8, SMURF2, SNAPC5, SNRPA, SNRPA1, SNRPC, SPARC, SRSF10, SSNA1, SSPN, SSRP1, STAG2,
STAT5A, STK17A, STOML2, SUSD6, SYNJ2, SYTL2, TACC3, TAP2, TBCD, TBX3, TCAF1, TCF7, TCOF1, TEAD4, TEX30, TFAM, TGFBR2, TGM2, THAP11, TIMM50, TK1, TMEM38B, TMPO, TNC, TNNT1,
TOMM40, TOP2A, TOPBP1, TP53, TPRN, TPX2, TRAP1, TRIM13, TRIM22, TRIM59, TRIP12, TRIP13, TRMT6, TSN, TUBG1, TXNIP, TYMS, UBE2C, UBE2D3, UBE2S, UBXN2A, UHRF1, UNC5CL, UQCRC1, USP1,
USP13, USP21, UTP4, VAPB, VASP, VBP1, VIM, VMP1, WASF1, WDR5, WSB1, XPO4, XRCC3, YARS1, ZDHHC12, ZFP1, ZNF160, ZNF292, ZNF3, ZNF608, ZNHIT2, ZWILCH, ZWINT
